Disease: Pneumoconiosis
Species: Homo sapiens
Database: Comparative Toxicogenomics Database
Identifier: MESH:D011009

Marker or mechanism genes (29):
- ACAN (aggrecan): PMID 25445010
- ALG11 (ALG11 alpha-1,2-mannosyltransferase): PMID 35506645
- ARHGAP22 (Rho GTPase activating protein 22): PMID 35506645
- ASAH1 (N-acylsphingosine amidohydrolase 1): PMID 35506645
- ATR (ATR checkpoint kinase): PMID 25445010
- CA1 (carbonic anhydrase 1): PMID 25445010
- CA3 (carbonic anhydrase 3): PMID 25445010
- CCDC180 (coiled-coil domain containing 180): PMID 35506645
- CDH23 (cadherin related 23): PMID 25445010
- ENOPH1 (enolase-phosphatase 1): PMID 35506645
- EPHB4 (EPH receptor B4): PMID 35506645
- FBXL9P (F-box and leucine rich repeat protein 9, pseudogene): PMID 35506645
- FCHO1 (FCH and mu domain containing endocytic adaptor 1): PMID 35506645
- H3-4 (H3.4 histone, cluster member): PMID 25445010
- HS3ST6 (heparan sulfate-glucosamine 3-sulfotransferase 6): PMID 25445010
- IL27RA (interleukin 27 receptor subunit alpha): PMID 25445010
- IL4 (interleukin 4): PMID 21857939
- MDM4 (MDM4 regulator of p53): PMID 25445010
- NUP35 (nucleoporin 35): PMID 35506645
- OVGP1 (oviductal glycoprotein 1): PMID 25445010
- PRXL2B (peroxiredoxin like 2B): PMID 35506645
- PSMB9 (proteasome 20S subunit beta 9): PMID 35506645
- PTPRZ1 (protein tyrosine phosphatase receptor type Z1): PMID 25445010
- SCD5 (stearoyl-CoA desaturase 5): PMID 35506645
- SPNS1 (SPNS lysolipid transporter 1, lysophospholipid): PMID 35506645
- TAP1 (transporter 1, ATP binding cassette subfamily B member): PMID 35506645
- TAP2 (transporter 2, ATP binding cassette subfamily B member): PMID 35506645
- TICAM1 (TIR domain containing adaptor molecule 1): PMID 25445010
- TMPRSS3 (transmembrane serine protease 3): PMID 25445010
